Gene set: PRP40
Species: Saccharomyces cerevisiae
Database: YeastEnrichr library PPI Hubs BioGRID 2018
Set type: interaction partners of the named gene

Genes (142):
- PAN2 (poly(A)-specific ribonuclease)
- SNU71 (Snu71p)
- LOA1 (lysophosphatidic acid acyltransferase LOA1)
- SMX3 (mRNA splicing protein SMX3)
- SNR19 (ncRNA)
- MLS1 (malate synthase MLS1)
- NAB2 (mRNA-binding protein NAB2)
- STM1 (Stm1p)
- SNP1 (U1 snRNP complex subunit SNP1)
- PEX30 (peroxisome biogenesis protein)
- YPR147C (bifunctional triacylglycerol lipase/ester hydrolase)
- OYE2 (NADPH dehydrogenase)
- CTF4 (chromatin-binding protein CTF4)
- RUB1 (NEDD8 family protein RUB1)
- MVP1 (Mvp1p)
- PAI3 (Pai3p)
- MUD2 (Mud2p)
- RNR4 (ribonucleotide-diphosphate reductase subunit RNR4)
- LEA1 (U2 snRNP complex subunit LEA1)
- PRP2 (DEAH-box RNA-dependent ATPase PRP2)
- MES1 (methionine--tRNA ligase MES1)
- AMD1 (AMP deaminase)
- PRP19 (E3 ubiquitin-protein ligase PRP19)
- STO1 (Sto1p)
- HTD2 (hydroxyacyl-thioester dehydratase HTD2)
- YIL060W (uncharacterized protein)
- FMP40 (Fmp40p)
- PRP8 (U4/U6-U5 snRNP complex subunit PRP8)
- HFD1 (hexadecenal dehydrogenase)
- YDR061W (uncharacterized protein)
- HEM13 (coproporphyrinogen oxidase)
- DPS1 (aspartate--tRNA ligase DPS1)
- MAL32 (alpha-glucosidase MAL32)
- MET7 (tetrahydrofolate synthase)
- YJR096W (aldo-keto reductase superfamily protein)
- GUS1 (glutamate--tRNA ligase GUS1)
- FRD1 (fumarate reductase)
- EMP24 (Emp24p)
- PRP40 (snoRNA-splicing protein PRP40)
- NAM8 (Nam8p)
- ELP2 (Elongator subunit ELP2)
- MPT5 (Mpt5p)
- LAP2 (bifunctional aminopeptidase/epoxide hydrolase)
- TDA3 (Tda3p)
- NUF2 (kinetochore-associated Ndc80 complex subunit NUF2)
- SSA2 (Hsp70 family chaperone SSA2)
- CCR4 (CCR4-NOT core exoribonuclease subunit CCR4)
- YER152C (2-aminoadipate transaminase)
- SMD3 (mRNA splicing protein SMD3)
- AIP1 (Aip1p)
- YGR111W (uncharacterized protein)
- BNA5 (kynureninase)
- ARP2 (actin-related protein 2)
- DHH1 (DExD/H-box ATP-dependent RNA helicase DHH1)
- ENO2 (phosphopyruvate hydratase ENO2)
- TCP1 (chaperonin-containing T-complex alpha subunit TCP1)
- PFK2 (6-phosphofructokinase subunit beta)
- SNU56 (Snu56p)
- SIN4 (Sin4p)
- YIL108W (putative metalloendopeptidase)
- RPB8 (DNA-directed RNA polymerase core subunit RPB8)
- NGL3 (3'-5' poly(A) RNA exonuclease)
- TIF34 (translation initiation factor eIF3 subunit i)
- MCR1 (cytochrome-b5 reductase)
- YHC1 (Yhc1p)
- TKL1 (transketolase TKL1)
- PRP42 (mRNA splicing protein PRP42)
- YHR112C (putative cystathionine beta-lyase)
- RPS17A (40S ribosomal protein eS17 RPS17A)
- IDI1 (isopentenyl-diphosphate delta-isomerase IDI1)
- SLM5 (asparagine--tRNA ligase SLM5)
- SMD1 (mRNA splicing protein SMD1)
- SPT5 (transcription elongation factor SPT5)
- LUC7 (Luc7p)
- MUD1 (Mud1p)
- NPL3 (mRNA-binding protein NPL3)
- YHL042W (uncharacterized protein)
- SSA1 (Hsp70 family ATPase SSA1)
- UTP18 (Utp18p)
- MRX18 (17-beta-hydroxysteroid dehydrogenase-like protein)
- DOG2 (2-deoxyglucose-6-phosphatase)
- YDL086W (carboxymethylenebutenolidase)
- THI80 (thiamine diphosphokinase)
- IMA1 (oligo-1,6-glucosidase IMA1)
- GSF2 (Gsf2p)
- SMX2 (mRNA splicing protein SMX2)
- ARR2 (Arr2p)
- ERG24 (delta(14)-sterol reductase)
- PYC1 (pyruvate carboxylase 1)
- YPT11 (Rab family GTPase YPT11)
- ABZ1 (4-amino-4-deoxychorismate synthase)
- PHR1 (deoxyribodipyrimidine photo-lyase PHR1)
- PCK1 (phosphoenolpyruvate carboxykinase PCK1)
- RPS14A (40S ribosomal protein uS11 RPS14A)
- PRP39 (Prp39p)
- MET12 (methylenetetrahydrofolate reductase (NAD(P)H) MET12)
- MEF1 (Mef1p)
- AAT2 (aspartate transaminase AAT2)
- CLF1 (Clf1p)
- YMR196W (uncharacterized protein)
- YJR149W (putative nitronate monooxygenase)
- RCK1 (putative serine/threonine protein kinase RCK1)
- GND1 (phosphogluconate dehydrogenase (decarboxylating) GND1)
- MGE1 (mitochondrial nucleotide exchange factor MGE1)
- COX17 (copper metallochaperone COX17)
- INP51 (phosphoinositide 5-phosphatase INP51)
- HCR1 (translation initiation factor eIF3 core subunit j)
- RPO21 (DNA-directed RNA polymerase II core subunit RPO21)
- POF1 (nicotinamide-nucleotide adenylyltransferase)
- VMA13 (H(+)-transporting V1 sector ATPase subunit H)
- PAB1 (polyadenylate-binding protein)
- SPC25 (kinetochore-associated Ndc80 complex subunit SPC25)
- ADE12 (adenylosuccinate synthase)
- SNU66 (U4/U6-U5 snRNP complex subunit SNU66)
- PXP2 (Pxp2p)
- TES1 (palmitoyl-CoA hydrolase)
- IDP3 (isocitrate dehydrogenase (NADP(+)) IDP3)
- RBP95 (RNA-binding ribosome assembly factor RBP95)
- SIP2 (Sip2p)
- MDH3 (malate dehydrogenase MDH3)
- UBP10 (ubiquitin-specific protease UBP10)
- MSL5 (mRNA splicing protein MSL5)
- STR3 (cystathionine beta-lyase STR3)
- SME1 (mRNA splicing protein SME1)
- THS1 (threonine--tRNA ligase THS1)
- GPH1 (glycogen phosphorylase)
- SMD2 (mRNA splicing protein SMD2)
- PTP1 (tyrosine protein phosphatase PTP1)
- LYS1 (saccharopine dehydrogenase (NAD+, L-lysine-forming))
- CBC2 (nuclear cap-binding protein subunit CBC2)
- CMD1 (calmodulin)
- GIS2 (mRNA-binding translational activator GIS2)
- PAN5 (2-dehydropantoate 2-reductase PAN5)
- TGL3 (bifunctional triglyceride lipase/lysophosphatidylethanolamine acyltransferase)
- YHS7 (mRNP network protein YHS7)
- PRR2 (serine/threonine protein kinase PRR2)
- NPT1 (nicotinate phosphoribosyltransferase)
- SMB1 (mRNA splicing protein SMB1)
- UBP15 (ubiquitin-specific protease UBP15)
- LYS21 (homocitrate synthase LYS21)
- LHP1 (tRNA maturation protein LHP1)
- SMN1 (Smn1p)
